MEF2C (myocyte enhancer factor 2C)
Homo sapiens, ChEA3 tissue library, skin

Content: genes co-expressed with the factor in samples of this tissue

Co-expressed genes (300):
ITGA9, BCL2, MTURN, ZNF704, SELENOP, MARCHF1, MAP3K1, EPS15, ANK2, STX7, LRRK2, SLC40A1, CALCRL, PROS1, HOOK3, DMXL1, HIPK3, ZBTB10, ABCA8, MAP3K2, MS4A6A, SESN3, DCLK1, ATP7A, GGTA1P,
MGAT4A, ATAD2B, SPTBN1, CLASP2, LPAR6, VPS13C, AVPR1A, DMD, DEPTOR, SORBS1, ATP8B4, CELF2, RRAGD, RALGAPA1, ARL5A, MXI1, TMEM106B, SLC2A13, RAP2A, ABCA5, GPR34, EMCN, BRWD1, FGL2, ZC3H6,
GNB4, RETREG1, KLHL24, MS4A4A, BAZ2B, DISC1, MON2, RAPGEF4, APPL1, CENPC, GAB1, ST3GAL6, MREG, LIFR, NFIB, UBR3, CPEB2, GAS7, PRKAR1A, MGP, SLC16A10, UBL3, SMARCA2, TMEM65, CD200R1,
OSBPL8, SPARCL1, GIMAP6, MYLIP, N4BP2L1, XRN1, ARHGAP42, TULP4, NFATC2, KANSL1L, ZEB2, ZNF280D, TMEM168, ZDHHC21, OXR1, PPM1L, LY75, PNRC1, PIK3AP1, ZC3H12C, PJA2, ZNRF2, PCMTD2, ZBTB37, CSF2RB,
ABCA6, SGK3, GPNMB, P2RY14, HPGD, ZKSCAN1, LPP, FCER1A, RORA, SP3, CNOT6L, ASPA, GPR137B, ZNF24, TNFRSF19, NFIA, SOX6, GAN, SHPRH, TAF1, SASH1, NCOA2, FNIP2, THSD7A, PGAP1,
ATG2B, ANGPTL1, ARAP2, PTGER3, PPM1A, MBNL2, PTPRB, TRPM7, BRAF, TANC1, ZC3H11A, GPR155, KAT2B, TCF4, LYST, ITM2A, CSGALNACT1, CLCN3, MS4A7, FBXW7, CTSO, CARD8, ZNF106, ASAH1, FCGR2B,
IRF8, MFAP3L, ARHGEF6, PKHD1L1, ENTPD1, PCMTD1, NEBL, PYURF, RMND5A, CPEB4, KL, INO80D, A2M, SLC44A1, TIAM1, GIMAP8, TET2, CCL28, ZDHHC17, UBN2, SNX13, RNASE6, QKI, NAB1, HEATR5B,
AFTPH, ITPR2, CD93, ABCA9, KMT2E, RELCH, LONRF1, MNDA, FEM1B, LSAMP, YPEL2, ZNF736, CTDSPL2, PCF11, TMEM64, JMY, CREBRF, UBE3A, PHF14, SPTLC3, ALG10B, CDH19, TPRG1, PEG3, CREBL2,
MITF, FPR3, NHLRC3, MYO9A, MYO5A, EGLN1, ARID1B, ANGEL2, FOXN2, FAM135A, GIMAP4, ARHGAP12, HERC1, CHPT1, AFF1, NUDT4, GPM6B, RNF144A, SCN7A, PLEKHA5, DSG1, RABGAP1L, BRD10, SPON1, FBXL4,
AXIN2, PLEKHG1, PLD1, MFSD1, SPRY1, IL33, SLC19A2, ITPRID2, BTK, ATF7IP, ZMAT1, CCSER1, LYVE1, ABCA10, LVRN, BRWD3, ABCC9, TMT1A, SPRED1, HLA-DQA1, AHR, AMY2B, VPS36, BCHE, TLR1,
PREX2, PTPRJ, BLTP1, ANKRD12, ECM2, TGFBR3, SLITRK2, PAG1, ADAM32, IGF1, MDFIC, BTG1, AKAP19, IL16, WDFY3, SNRK, MED13, CPA3, ZBTB20, MAF, CPVL, CASD1, SSH2, SVIL, RPL31,
UTRN, GUCY1A1, FAM13C, RC3H1, NIN, PPARGC1A, DNAJB14, ATP6V1A, LNPEP, SLCO1C1, HDAC4, FER, KIF13B, PDLIM3, IRF4, RASSF2, PARM1, FAABTP, CRYBG3, DDHD2, GPD1L, GIMAP5, DDHD1, GASK1B, RASSF3
